Bothnia retinal dystrophy
Homo sapiens, GenCC gene-disease validity submissions

Identifier: MONDO:0011838

Genes (1):
- RLBP1 (retinaldehyde binding protein 1): strong (autosomal recessive, Labcorp Genetics (formerly Invitae)) PMID:10102298 PMID:11301032; supportive (autosomal recessive, Orphanet) PMID:10102298; definitive (autosomal recessive, G2P) PMID:10102298 PMID:11176989
